# AGCCUUC

Organism: Homo sapiens
Source: miEAA, miRBase Seed family mature

microRNAs (1):
hsa-miR-3614-3p
